Organism: Homo sapiens
Source: GeneSigDB
Tissue: Leukemia
Study organism: Human
Platform: affy_U133Plus2
Source paper: PMID 18378853, TableS21

Genes (101):
- H2AC19 (H2A clustered histone 19)
- DLX2 (distal-less homeobox 2)
- SEPTIN8 (septin 8)
- TCN2 (transcobalamin 2)
- ANP32E (acidic nuclear phosphoprotein 32 family member E)
- OSTM1 (osteoclastogenesis associated transmembrane protein 1)
- ZNF318 (zinc finger protein 318)
- PDLIM7 (PDZ and LIM domain 7)
- HOXB8 (homeobox B8)
- CT45A6 (cancer/testis antigen family 45 member A6)
- SACK1H (scaffolding CK1 anchoring protein H)
- FBXO31 (F-box protein 31)
- H2BC17 (H2B clustered histone 17)
- MTARC1 (mitochondrial amidoxime reducing component 1)
- H4C15 (H4 clustered histone 15)
- FBXO25 (F-box protein 25)
- PHF21A (PHD finger protein 21A)
- LAMP2 (lysosome associated membrane protein 2)
- NPEPL1 (aminopeptidase like 1)
- CYSTM1 (cysteine rich transmembrane module containing 1)
- SRGN (serglycin)
- AC093673.5
- SLPI (secretory leukocyte peptidase inhibitor)
- SEC23B (SEC23 homolog B, COPII component)
- RRP12 (ribosomal RNA processing 12 homolog)
- CHD7 (chromodomain helicase DNA binding protein 7)
- FBXO28 (F-box protein 28)
- BAMBI (BMP and activin membrane bound inhibitor)
- NUDT14 (nudix hydrolase 14)
- RFX2 (regulatory factor X2)
- NKX3-1 (NK3 homeobox 1)
- MT1X (metallothionein 1X)
- TMEM14A (transmembrane protein 14A)
- AC009506.1
- HOMER1 (homer scaffold protein 1)
- UGGT2 (UDP-glucose glycoprotein glucosyltransferase 2)
- HOMER3 (homer scaffold protein 3)
- PTK6 (protein tyrosine kinase 6)
- TANC2 (tetratricopeptide repeat, ankyrin repeat and coiled-coil containing 2)
- ECHDC2 (enoyl-CoA hydratase domain containing 2)
- SAGE1 (sarcoma antigen 1)
- FCHSD1 (FCH and double SH3 domains 1)
- TUBB4A (tubulin beta 4A class IVa)
- CFB (complement factor B)
- LRP10 (LDL receptor related protein 10)
- SUCLG2 (succinate-CoA ligase GDP-forming subunit beta)
- SLC45A4 (solute carrier family 45 member 4)
- ATP8B3 (ATPase phospholipid transporting 8B3)
- HAPSTR1 (HUWE1 associated protein modifying stress responses)
- ARSA (arylsulfatase A)
- COL9A2 (collagen type IX alpha 2 chain)
- SLC22A15 (solute carrier family 22 member 15)
- PHKA2 (phosphorylase kinase regulatory subunit alpha 2)
- TUBB6 (tubulin beta 6 class V)
- SERINC2 (serine incorporator 2)
- MGAM (maltase-glucoamylase)
- ATXN7L1 (ataxin 7 like 1)
- MEX3D (mex-3 RNA binding family member D)
- SIK3 (SIK family kinase 3)
- SAR1A (secretion associated Ras related GTPase 1A)
- CPEB2 (cytoplasmic polyadenylation element binding protein 2)
- AC013461.1
- IRF2BP2 (interferon regulatory factor 2 binding protein 2)
- CCDC126 (coiled-coil domain containing 126)
- RTL8A (retrotransposon Gag like 8A)
- VPS53 (VPS53 subunit of GARP complex)
- CAST (calpastatin)
- AIFM2 (AIF family member 2, ferroptosis suppressor)
- ABHD5 (abhydrolase domain containing 5, lysophosphatidic acid acyltransferase)
- H2BC10 (H2B clustered histone 10)
- FRMD3 (FERM domain containing 3)
- IRX5 (iroquois homeobox 5)
- HNRNPLL (heterogeneous nuclear ribonucleoprotein L like)
- PLAUR (plasminogen activator, urokinase receptor)
- H2BC4 (H2B clustered histone 4)
- HOXB5 (homeobox B5)
- FAM120AOS (family with sequence similarity 120 member A opposite strand)
- H2BC12 (H2B clustered histone 12)
- PER2 (period circadian regulator 2)
- CPD (carboxypeptidase D)
- AKIRIN2 (akirin 2)
- GAS2L3 (growth arrest specific 2 like 3)
- CDC42SE1 (CDC42 small effector 1)
- LONRF3 (LON peptidase N-terminal domain and ring finger 3)
- ANXA2 (annexin A2)
- ACOT4 (acyl-CoA thioesterase 4)
- ELL2 (elongation factor for RNA polymerase II 2)
- HIPK2 (homeodomain interacting protein kinase 2)
- MIR3187 (microRNA 3187)
- HOXB9 (homeobox B9)
- H2BC6 (H2B clustered histone 6)
- HDAC4 (histone deacetylase 4)
- C3AR1 (complement C3a receptor 1)
- HOXB6 (homeobox B6)
- RP11-770G2.3
- HOXB7 (homeobox B7)
- TOM1 (target of myb1 membrane trafficking protein)
- SGMS2 (sphingomyelin synthase 2)
- SLC26A6 (solute carrier family 26 member 6)
- H2BC9 (H2B clustered histone 9)
- RTL8C (retrotransposon Gag like 8C)

Signature: Leukemia_Langer08_138genes
Table S2 Probe sets in the BAALC signature that are underexpressed in the high BAALC group
